Organism: Homo sapiens
Source: ChEA3 tissue library, liver
Content: genes co-expressed with the factor in samples of this tissue

Co-expressed genes (300):
EBAG9, TRMT10C, PSMG1, TMEM126A, TMEM126B, POLR2K, PSMA3, GON7, ARV1, XPA, OXSM, MRPL32, ENY2, PSMA5, FASTKD3, TEX30, TIMM21, TFB1M, RPP40, FKBP3, C18ORF21, CIAO2A, SELENOF, ARMC1, HSPE1,
DNAAF2, MRPS28, GEMIN2, RBIS, UTP23, PEX2, FXN, PSMA4, COIL, TMA16, LACTB2, RPF1, RMDN1, TIPRL, COPS5, COX6C, TXNL1, TIMM8A, TMEM218, PMPCB, FBXO4, PUS3, PTRH2, ORC5, HPF1,
IER3IP1, PSMD12, C8orf76, COQ5, LYSMD2, TOMM22, HACL1, MAIP1, CHCHD4, MRPS33, SS18L2, EAPP, ATP5PB, ALG5, TMEM14B, EMC2, NUP42, WDR53, CZIB, NDUFAB1, MDH1, COA4, SRP19, HIKESHI, ORMDL1,
COX11, ZNF830, NAA20, DORIP1, PIR, MTRF1, ATG5, HINT1, NUP35, LSM5, COQ3, ZCRB1, SEC11C, TM2D3, MOCS2, NDUFB5, MRPL58, CRIPT, NFU1, SPTSSA, OMA1, GRPEL1, IFTAP, NDUFAF1, EMC7,
IMMP1L, SH3BGR, AK6, MRPL11, PSMG2, MRPL15, NDUFAF6, MRPL19, BCAS2, SDHAF3, POMP, TEFM, VPS29, SFXN4, UNC50, TTC1, DNAJC19, OTUD6B, GLO1, EEF1AKMT2, MRPL16, MIX23, ANKRD49, CMC4, RPA3,
CHCHD1, ASNSD1, ELAC1, MRPS17, LTV1, ABRAXAS2, THOC7, CPNE3, RLIG1, NDUFAF5, MRPL20, EIF3J, MTDH, SMIM12, COA5, ARL14EP, GSTO1, NSMCE2, RPF2, ESD, MRPL22, TMCO1, BRIX1, PAK1IP1, ZC3H15,
NGDN, DEMA1, MRPL1, CNBP, SRRD, RTN4IP1, RIOX2, NDUFB6, MCEE, MTRES1, UQCC5, RWDD1, SLC25A17, MRPL48, CISD2, MTHFS, GLRX2, TMEM69, DDX28, MRPS18C, SELENOK, STEAP1, SUB1, MED7, PCGF6,
PYURF, ORM2, MRPL40, MTCH2, SMIM20, GPN3, MTFR1, CNIH1, PSMA6, EEF1AKMT1, MALSU1, COA3, RWDD3, ALG6, MRPS10, TGDS, PEX3, PTDSS1, GTF3A, RPL26L1, AIMP2, DCAF13, SMN2, MRPL13, PDCD2,
PLD6, UQCC4, IFT43, COPRS, MBIP, PARL, RDH14, NDUFAF7, TRIAP1, HYLS1, C17orf58, PPIL1, SARNP, NUDT5, RP1-95L4.4, C1D, TAF9, EIF2B1, MRPS18B, PSMA1, SMIM15, KGD4, MRPL54, TIMM17A, NKIRAS1,
NNMT, TRMT13, TXNDC9, TATDN1, EXOSC8, FASTKD2, HSCB, GIN1, HIGD1A, CYCS, TMEM38B, DPY30, NDUFS3, TMEM230, MRPS11, LYSET, SUMO1, CISD1, SPCS2, RPP30, MTERF2, ATPAF1, TERF1, RRP15, DNAJC8,
PHOSPHO2, DLD, TMEM186, HAX1, UQCC2, ATP5MC1, PSTK, RP11-886H22.1, LSM3, PSMC1, COQ6, APTX, COMMD3, PINX1, AZI2, C11orf71, EIF4EBP3, COMMD9, ATG3, TMEM14C, BAG2, MICU2, PDSS1, RP5-1028K7.3, SPRYD7,
MPC1, RP11-178C3.1, GOLGA7, MRPS35, PPCS, PFDN4, NIPSNAP3A, ALKBH1, ATG4C, CDC37L1, GTPBP8, MRPL47, CFL2, NIFK, RBM7, NDUFB9, KRT10-AS1, ECHDC1, NOL11, NDUFB3, MRPS5, IFT25, TOMM6, COXFA4, MRPL21

Transcription factor: MTERF3 (mitochondrial transcription termination factor 3)
